# TFAP2B (transcription factor AP-2 beta)

Organism: Homo sapiens
Source: ChEA3 tissue library, cervix
Content: genes co-expressed with the factor in samples of this tissue

Co-expressed genes (300):
KCNK12, OR2B2, ZNF75BP, ATP8A2P2, CPLX2, RP11-85L21.5, OR6L2P, CTBP2P2, SUCLA2P2, AC073091.2, SLC5A4, ALDH7A1P1, OR51I2, STXBP5L, OMD, TAS2R13, COL7A1, RP11-456J20.1, NANOGP4, RPSAP51, RP11-335E8.1, MAGEC2, MARK2P8, RP11-848G14.5, KCNV2,
NDUFA9P1, AC000362.1, ZNF442, OR52D1, AC012066.1, OR51J1, KRT20, CEP295NL, RP11-767L7.1, RP1-154J13.3, OR4G1P, KYNU, POTEG, CLDN18, DDX18P5, RP11-1264N5.1, SNX18P10, RP3-406C18.1, CLDN5, DDI1, OR51B6, OR13Z3P, LAMA5, RLIMP1, RP11-667F9.1,
GOLGA8N, RP11-428P16.2, RWDD4P1, RP11-974F13.5, MORC4, RP11-187E13.3, RP1-106C24.1, RYR2, RP11-98J23.1, CFL1P7, INSYN2A, KNDC1, RP1-142F18.2, OR7A19P, RP11-820K3.4, KRT12, CTD-2522E6.4, NPIPA1, RP13-210D15.8, PKD1P1, OR8D2, RBBP4P1, CA4, PRELID1P3, RP3-406C18.2,
RP1-47A17.1, AC002075.3, PDCL3P5, RIMKLB, PCNT, LRRN3, RP1-154J13.2, AIMP1P1, OXTR, POTEC, BLK, KRT18P54, POLE, RP11-216N14.7, RP11-677N16.1, SMAD2, KIAA0825, TACR1, OR13H1, NOSTRIN, ITGA2B, MROH1, EIF4HP2, FP325331.1, SNX18P25,
RP11-173G21.1, AP004289.1, SNRPGP9, AC003989.4, TMEM45A, DZIP1L, ARID1B, OR51Q1, FBLN7, NR4A3, FSIP2, FTO, LINC02210, GAPDHP39, WI2-88277B6.1, RP11-22B10.3, RP11-124L9.2, C6orf163, DOCK5, OGN, RNF113B, MTHFD1P1, PROX2, NR4A1, AC104057.1,
C17orf78, DGCR8, TPO, BLOC1S6, NYAP2, SPRN, GRAMD4P2, SMYD3, HELLS, RP11-775J23.2, RP11-241F15.10, RP11-762B21.5, RP13-39P12.2, MARK3P1, ZNF75D, FLRT1, LDHAL6CP, PKD1P6, SMG1, DDX12P, DDX11, PHB1P19, ECM2, FRMD5, NEB,
SUDS3P1, GOLGA8Q, TRAV38-2DV8, RP11-420K10.1, PGGHG, CKMT2, GRAMD4P4, OPHN1, ATP6V0CP1, USP36, FRK, RP11-82O19.2, ORC4, TRAPPC9, MIPOL1, RPL17P17, DUTP2, DOCK6, LIPF, OR7E122P, PLEKHA1, ARL5AP4, IKBKB, FAM241A, SRSF1P1,
OR52H1, AC069063.2, POU5F1P5, RP11-365D9.1, AP000347.2, KRT8P38, NOPCHAP1, RP11-22B23.1, POLQ, CYSLTR1, TATDN2P2, RNF11P2, ESYT3, NMNAT1P2, RPAP2, GUSBP4, AC104389.31, L3MBTL1, DIP2A, FGF13, POLA1, AC026348.1, WDR27, DCAF13P2, TAS2R18P,
RP11-44K6.5, C2CD3, CHCHD4P5, TMEM182, KLRC4, SCART1, WDPCP, ADAM32, OR51I1, CTD-2083E4.5, AC018712.2, OR52B6, KPNA5, SMG1P4, GPR22, GS1-165B14.2, RP11-18O15.1, TAS2R30, ANGPT2, GUSBP3, AP000563.2, ARF1P2, RP5-916O11.3, RP11-288K12.1, RP11-1023L17.2,
YAF2, CUZD1, NAV2, PLEKHG1, INTU, GGN, RP11-567O18.1, CEP72, RP11-124L9.1, OTOG, CFAP54, CARS1, EHMT1, BRD9, ATP10B, RP11-390P2.2, B3GAT1, RP11-428P16.3, NPAS2, KRT18P5, RP11-861L17.2, RP11-40A7.2, STARD9, SMG1P3, RP11-420A21.1,
URB1, RANBP17, OR13K1P, RP11-723O4.6, LRP2BP, DEFB130A, RP11-1236K1.1, AC005042.2, EED, RAD18, PILRB, SMG1P1, RP11-274J7.3, ASPG, GDPD5, GOLGA8R, GS1-54N10.1, PABPC1P11, RP11-438N5.2, HSPBAP1, KRT18P15, PLEKHG2, SULT1B1, GAPDHP61, GSTO3P,
H2AP, FAM186B, WBP1LP12, HERC4, RP3-453I5.2, RP11-958N24.1, RP11-164H5.1, RP11-39E3.4, MTG1, CLASP2, TAS2R46, NANOGP1, RP11-73E6.2, MEGF11, PDE9A, TBC1D8B, ZBTB12BP, NUTM2D, MYH1, ASTN2, ATG2A, RPL23AP12, DLG5, CENPP, MCM3AP
